Disease: autoinflammatory disease, familial, Behcet-like-3
Species: Homo sapiens
Database: GenCC gene-disease validity submissions
Identifier: MONDO:0032659

Genes (1):
- RELA (RELA proto-oncogene, NF-kB subunit): limited (autosomal dominant, Ambry Genetics); strong (autosomal dominant, Labcorp Genetics (formerly Invitae)) PMID:26178921 PMID:28600438; strong (autosomal dominant, PanelApp Australia) PMID:28600438 PMID:29305315; supportive (autosomal dominant, Orphanet) PMID:28600438 PMID:32969189
